Gene set: GOBP_RESPONSE_TO_SALT
Species: Mus musculus
Database: MSigDB 2026.2.Mm, GO biological process
Description: response to salt
Exact source: GO:1902074

Members (30):
Abcc6 Ifng Slc12a3 Xpo1 Alpl Lonrf2 Phex Tgfb1 Mapk13 Npr2 Slc34a1 Fgfr3 Fgf23 Zc3h12a Comt Slc26a5 Nefh Fgfr1 Nefl Hnrnpa1 Enpp1 Hsf1 Ednrb Nfe2l2 Edn1
Atg7 Runx2 Hnrnpd Ank Daxx
